Organism: Homo sapiens
Source: miEAA, miRPathDB GO Biological process mature

microRNAs (3):
hsa-miR-1-5p, hsa-miR-200c-3p, hsa-miR-204-5p

microRNA set: activation of phospholipase C activity
